JOPACA1
Homo sapiens, Harmonizome dataset DepMap CRISPR Gene Dependency

Pancreatic Adenocarcinoma cell line (Cancer Dependency Map)

Link: https://depmap.org/portal/cell_line/ACH-001353
Set type: cell line
Association: gene-cell line associations by sensitivity of cell line to gene knockdown
Measurement: relative cell proliferation

Genes (298):
PRPS1, SPPL3, SLC11A2, EPS8L2, WDCP, MYBL1, ABHD8, FAM234B, DUSP10, GIT2, TRIM11, RNF126, DTX2, NCBP3, DENND4C, RNF114, SEZ6L2, ABI1, PICALM, ETS1, EHBP1L1, ARID1B, RSU1, GALNT13, ATP6V0A1,
KLF3, CD151, GOLT1A, ITGA3, DSPP, AGFG1, PDS5B, TRIM59, KLHL20, CTTNBP2NL, SIRT1, OR8J3, CFAP90, RUNX1, HDAC7, TBC1D22B, GPR149, CASP9, TBC1D10A, GRK2, OR1G1, SEMA4B, SPRING1, DOCK5, SEPTIN9,
ALPI, ADGRG1, TPCN1, COL5A3, VSX2, CTNNA1, HMG20A, KRT33B, DENND6A, ZNF76, TNFRSF13B, FHIP1B, AP2A2, STAB1, C1QL2, ARHGAP17, GNRH1, VASP, CERT1, FGFR1OP2, SACK1H, CLPP, SET, IFNA14, CYP11B1,
ZNF35, NYNRIN, HIF1A, ZNF792, SH2D5, AGPAT2, F11R, PCSK1N, KDM4B, PER1, SIDT1, VRK3, VPS4B, ZNF623, TM4SF4, NACC1, KRT18, WASF2, SUN5, PCDH12, DHRS4L2, ARID3B, PAPPA2, AUP1, MEIS2,
COL2A1, PAK4, OR13C5, CCDC166, TAX1BP3, CSNK2A1, RAF1, SHROOM3, PLA2G4A, ZBTB43, RIC8A, RGL2, IRF2BP2, IL21, BAG6, SP1, ITGB1, FAM222A, CDK8, FCHO2, VIP, C5AR2, C1QTNF9B, ASGR2, ATP2B1,
DLG1, APPL2, JAG1, NLRC5, ATP6V0E1, PPP4R1, PAK2, PHF14, CLPX, ZNF575, CCDC144A, DYNC2I1, UPF3B, RAPGEF3, ANKRD17, RAB5A, UGT2B11, ELAVL4, RSF1, CYP1A1, FGD2, SPOP, NOTCH4, ZNF233, NEUROG1,
SOX9, USP17L13, AP5S1, EIF2A, PARD6B, E2F1, EXOC7, POTEH, GAS2L3, TTLL2, PTS, DHX58, TNRC18, GNA12, IGSF10, SRSF9, COL17A1, EBF4, NR1D1, LGI4, RBM18, GNRH2, TNFSF15, ELAPOR1, IPO5,
MYL6, JMJD1C, RP9, MPHOSPH6, PTX3, SLMAP, CABP5, OPRPN, ARID4A, OR6S1, DGKG, TMEM54, MLF1, RBMXL2, GPRIN1, TBC1D14, DCUN1D1, GPR179, SCUBE3, BANF2, PPP2R5A, DLEC1, JUNB, SIAH3, SAPCD2,
RAP1GDS1, TCEAL9, JPH2, ARHGEF26, HSPA1L, OR52B6, POLE4, TRAF7, RABIF, MARK2, GNPDA1, FASN, VAMP3, ARHGAP29, ATP11A, SAMD14, FPR2, SREBF1, PTH1R, GLYR1, TNKS, ABHD6, HNRNPF, CTDSPL, PDCD4,
SP2, NCF4, TLR5, TEAD1, TSC1, BTG1, RASGRP2, VMA21, MTDH, CD300E, PRB2, MT1G, OR5AN1, GPRC5A, CAPS2, ATP6V1G3, SIRPB1, RBM27, TIPARP, POLE3, MAEA, TMEM167B, AKAP3, RGS16, JDP2,
RNF5, WDSUB1, CASK, FAM184A, DEFB113, GPR146, CFAP126, HCFC2, OR1A2, TMEM74B, KLHL1, ARHGEF7, CALD1, CCNC, SLC22A9, RBM33, PRRX2, GOLGA4, STAC2, VEZF1, ZBTB40, ATAD3C, FEM1A, AXL, KLK9,
BAZ1A, PCNX3, PXK, TBL1XR1, CBFB, TTC21A, EPCIP, CHIA, NCOA4, PLA2G7, TEX29, PRXL2A, CCDC159, PLA2G4B, ACSL3, FAM229B, DNAJC21, ILK, NAPRT, PSG1, FICD, DYNC2I2, PPP2R5E
